Transcription factor: RARG (retinoic acid receptor gamma)
Species: Homo sapiens
Database: TransmiR v3, ChIP-seq

Level 1: binding at a predicted promoter (4):
- hsa-mir-12136
- hsa-mir-4485
- hsa-mir-4793
- hsa-mir-7-3
